# response to blue light (GO:0009637)

Organism: Rattus norvegicus
Source: miEAA, GO Annotations indirect mature

microRNAs (1):
- rno-miR-101a-3p
